Organism: Mus musculus
Source: Enrichr library MGI Mammalian Phenotype 2017
Set type: genes associated with a phenotype

Genes (45):
- Aire (autoimmune regulator)
- Alox15 (arachidonate 15-lipoxygenase)
- Ank1 (ankyrin 1, erythroid)
- Asxl1 (ASXL transcriptional regulator 1)
- Cbfa2t3 (CBFA2/RUNX1 translocation partner 3)
- Cebpa (CCAAT/enhancer binding protein alpha)
- Cebpe (CCAAT/enhancer binding protein epsilon)
- Chordc1 (cysteine and histidine rich domain containing 1)
- Ctsg (cathepsin G)
- Cux1 (cut-like homeobox 1)
- Cxcr2 (C-X-C motif chemokine receptor 2)
- Fes (Fes proto-oncogene, tyrosine kinase)
- Flt3 (FMS-like tyrosine kinase 3)
- Gata1 (GATA binding protein 1)
- Gfi1 (growth factor independent 1 transcription repressor)
- Id1 (inhibitor of DNA binding 1, HLH protein)
- Ikzf1 (IKAROS family zinc finger 1)
- Il10 (interleukin 10)
- Il2rg (interleukin 2 receptor, gamma chain)
- Inpp5d (inositol polyphosphate-5-phosphatase D)
- Irf8 (interferon regulatory factor 8)
- Jak3 (Janus kinase 3)
- Kat6a (K(lysine) acetyltransferase 6A)
- Kmt2a (lysine (K)-specific methyltransferase 2A)
- Lcn2 (lipocalin 2)
- Lyn (Lyn proto-oncogene, Src family tyrosine kinase)
- Nfkbia (nuclear factor of kappa light polypeptide gene enhancer in B cells inhibitor, alpha)
- Pdcd1 (programmed cell death 1)
- Pias4 (protein inhibitor of activated STAT 4)
- Plscr1 (phospholipid scramblase 1)
- Pml (promyelocytic leukemia)
- Pnp (purine-nucleoside phosphorylase)
- Rb1 (RB transcriptional corepressor 1)
- Runx1 (runt related transcription factor 1)
- Samd9l (sterile alpha motif domain containing 9-like)
- Slc19a2 (solute carrier family 19 (thiamine transporter), member 2)
- Slc37a4 (solute carrier family 37 (glucose-6-phosphate transporter), member 4)
- Smap1 (small ArfGAP 1)
- Spi1 (Spi-1 proto-oncogene)
- St6gal1 (beta galactoside alpha 2,6 sialyltransferase 1)
- Tet2 (tet methylcytosine dioxygenase 2)
- Tnf (tumor necrosis factor)
- Tyrobp (TYRO protein tyrosine kinase binding protein)
- Vtcn1 (V-set domain containing T cell activation inhibitor 1)
- Wdr1 (WD repeat domain 1)

Gene set: MP:0001601 abnormal myelopoiesis
